Pathway: PID_IL6_7_PATHWAY
Species: Rattus norvegicus
Database: MSigDB C2, Enrichment Map gene sets
Note: members projected from human orthologs

Genes (44):
A2m, Akt1, Bcl2l1, Cebpb, Crp, Fgg, Fos, Foxo1, Gab1, Gab2, Grb2, Hck, Hsp90b1, Il6, Il6r, Il6st, Irf1, Jak1, Jak2, Jun, Junb, Lbp, Lmo4, Map2k4, Map2k6,
Mapk11, Mapk14, Mcl1, Mitf, Myc, Pias1, Pias3, Pik3r1, Prkcd, Ptpn11, Ptpre, Rac1, Socs3, Sos1, Stat1, Stat3, Timp1, Tnfsf11, Vav1
